# Autoimmune colitis

Organism: Homo sapiens
Source: DisGeNET, all sources
Class: Disease or Syndrome

Score below 0.1, mostly text-mined (12):
CTLA4, IL6, PRKCA, PRKCB, CCL25, WAS, TCL1A, TCL1B, CCR9, DKK1, FOXP3, PRRT2

UMLS: C3888552
